Hematopoietic progenitor cell, Yolk sac
Mus musculus, CellMarker 2.0

Cell Ontology: CL:0002031
Papers: Modeling murine yolk sac hematopoiesis with embryonic stem cell culture systems. Frontiers in biology 2015 (PMID 25558247)
Tissue: Yolk sac
Condition: normal

Marker genes (1):
- Kdr (kinase insert domain protein receptor): experiment (PMID 25558247)
